Gene set: pdk1
Organism: Homo sapiens
Source: Harmonizome dataset GeneRIF Biological Term Annotations
Set type: biological term
Association: gene-biological term associations from literature-supported statements describing functions of genes
Measurement: association by literature curation
pyruvate dehydrogenase kinase, isozyme 1. Pyruvate dehydrogenase (PDH) is a mitochondrial multienzyme complex that catalyzes the oxidative decarboxylation of pyruvate and is one of the major enzymes responsible for the regulation of homeostasis of carbohydrate fuels in mammals. The enzymatic activity is regulated by a phosphorylation/dephosphorylation cycle. Phosphorylation of PDH by a specific pyruvate dehydrogenase kinase (PDK) results in inactivation. Multiple alternatively spliced transcript variants have been found for this gene. [provided by RefSeq, Jun 2013] (NCBI Entrez Gene Database, 5163)

Genes (49):
- A2M (alpha-2-macroglobulin)
- AKT1 (AKT serine/threonine kinase 1)
- AKTIP (AKT interacting protein)
- CDKN1A (cyclin dependent kinase inhibitor 1A)
- CHEK1 (checkpoint kinase 1)
- EGFR (epidermal growth factor receptor)
- EGLN3 (egl-9 family hypoxia inducible factor 3)
- EGR1 (early growth response 1)
- ERBB2 (erb-b2 receptor tyrosine kinase 2)
- HIF1A (hypoxia inducible factor 1 subunit alpha)
- HRAS (HRas proto-oncogene, GTPase)
- HSP90AA1 (heat shock protein 90 alpha family class A member 1)
- HSPA5 (heat shock protein family A (Hsp70) member 5)
- IGF1 (insulin like growth factor 1)
- INSR (insulin receptor)
- JUN (Jun proto-oncogene, AP-1 transcription factor subunit)
- KRAS (KRas proto-oncogene, GTPase)
- LDHA (lactate dehydrogenase A)
- MAP3K5 (mitogen-activated protein kinase kinase kinase 5)
- MIR138-1 (microRNA 138-1)
- MIR375 (microRNA 375)
- MMP14 (matrix metallopeptidase 14)
- MMP2 (matrix metallopeptidase 2)
- NFKB1 (nuclear factor kappa B subunit 1)
- NR4A3 (nuclear receptor subfamily 4 group A member 3)
- PAK1 (p21 (RAC1) activated kinase 1)
- PDK1 (pyruvate dehydrogenase kinase 1)
- PDK3 (pyruvate dehydrogenase kinase 3)
- PDPK1 (3-phosphoinositide dependent protein kinase 1)
- PIK3CG (phosphatidylinositol-4,5-bisphosphate 3-kinase catalytic subunit gamma)
- PKD1 (polycystin 1, transient receptor potential channel interacting)
- PLCG1 (phospholipase C gamma 1)
- PRKAA1 (protein kinase AMP-activated catalytic subunit alpha 1)
- PRKCD (protein kinase C delta)
- PRKCE (protein kinase C epsilon)
- PRKCH (protein kinase C eta)
- PTEN (phosphatase and tensin homolog)
- PTPN6 (protein tyrosine phosphatase non-receptor type 6)
- RELA (RELA proto-oncogene, NF-kB subunit)
- RHOA (ras homolog family member A)
- RND3 (Rho family GTPase 3)
- ROCK1 (Rho associated coiled-coil containing protein kinase 1)
- RPTOR (regulatory associated protein of MTOR complex 1)
- SGK3 (serum/glucocorticoid regulated kinase family member 3)
- SIRPA (signal regulatory protein alpha)
- SIRT1 (sirtuin 1)
- SRC (SRC proto-oncogene, non-receptor tyrosine kinase)
- TGFB1 (transforming growth factor beta 1)
- USP4 (ubiquitin specific peptidase 4)
